Organism: Homo sapiens
Source: DIANA-TarBase v9 (part 2 of 3)

Targets supported by HITS-CLIP, continued:
SACK1B, PRKAR2B, CEL, GABRA1, PPIC, PTGES3, RESF1, ELOVL6, CXCR4, SLC37A2, SEPTIN10, GREB1, EMILIN2, PHB1, SLC6A14, H1-1, FBXO45, MPP7, SMG7, HERC4, RPL35A, CRELD2, RAB26, GIT2, MUC5AC,
PRMT6, SNPH, IRS4, FLRT2, THBS2, L1CAM, SACK1F, LRRN2, PLPPR4, PTPRE, PSMA1, RNF114, ST3GAL3, BCAN, PPP3CB, ATP6AP2, RNFT2, CCSER2, PKN3, CHCHD6, WDR17, AUH, CDKL5, CXCL14, OSGIN2,
TRIM46, GPR179, IFNAR2, CCK, LAMC3, PLAC8, HIBADH, ANKS3, AC025283.2, SMC6, STARD8, CCDC102A, ACAT2, MACIR, ZW10, MCPH1, FIS1, IFT27, ZDHHC14, DPYD, STAP2, ENSG00000285816, AGTPBP1, KYNU, ATP11B,
ZNF280D, RCL1, GMPR2, PCDHGA2, LSG1, TXNDC15, ZMAT4, PCDHGA12, C17orf100, BRMS1L, CDC6, MATK, DCAF4, VPS9D1, PCSK1, SPATA7, PRMT1, HS3ST4, GABRG2, MTMR7, FAM107B, GGT7, KCND3, VAT1L, BACE1,
SH3D19, ITPRIPL2, CAMTA1, CPSF6, RNF157, CGNL1, ENSG00000214265, PAQR8, ZMPSTE24, NETO1, PCDHB14, PIGV, HTR1A, LRRC28, ING1, DHX38, THAP2, ABCB1, MTBP, SLC30A7, CCT8, NR2F2, HM13, HMGXB4, INAFM1,
CNTN4, MRGBP, ENSG00000260729, ZBTB14, RBCK1, TAF10, NXPH1, PCDHGA1, ENSG00000256646, LAMC2, ENPP2, RGPD8, ARSJ, DYM, XIRP1, CEP85L, ANKRD63, PIP4P2, MIER3, IFT52, ENSG00000255835, UNC5C, PGGHG, CRACR2B, NKX2-5,
ENSG00000284989, GRHL2, CFAP418, CIAO1, ADD3, HMGCLL1, WNT10B, WNT11, CTDSPL2, SUSD4, PLAGL1, TIMP1, PDE10A, AP1AR, ARMCX5-GPRASP2, UBE2V2, ZNF548, TNFRSF11B, EIF3K, ALS2, TSPYL5, DNPEP, S100A16, SLC16A13, DORIP1,
LDLRAP1, ATP9B, ANKRD34A, TRANK1, RAPGEF5, GYG2, SLC29A4, ABHD14A-ACY1, KLHL13, HTT, GALK2, KATNAL2, ZC3H13, DHRSX, PPP1R10, ENSG00000289724, ENSG00000263620, TIMP3, PML, E2F8, SYN1, RPS20, PDPK1, RIC3, PLAT,
AP4B1, TBCE, UBE2D4, ANKRD36C, TMEM135, EDF1, TFF3, EVL, INTS8, ENSG00000288721, BBS4, ARMC8, BTBD6, GABRA5, PDCL3, IFT20, ZIC5, FBXW9, ENSG00000125695, DMD, GPR37L1, RHBDD1, GRB7, GRIN2A, NCALD,
MARCHF5, AHCYL2, H2AC25, APC, OSBPL5, TTC39C, ANKRD10, SCPEP1, SLC10A7, ZMYM4, EVI5L, H2AC19, EXOC1, SNX30, CCNO, ALDH9A1, SLC31A1, EFNA3, STIMATE-MUSTN1, SHISAL1, TTC39B, TMEM25, GUCY1B1, SEC61B, ZC3H7A,
OTUB2, CLK1, APLNR, SRRM4, ZXDA, ARL4A, PCGF5, FAM111A, BTBD10, NEDD9, KIAA2013, BRK1, SEC22A, TRAM1, CRYL1, WDR90, DDX56, KCNK1, NFKBIE, GOLM2, GPKOW, SKA2, PCBD2, FHL2, WDHD1,
ELOVL5, PCDH11X, NUDT22, NEXMIF, SEC61A2, LPAR4, TMEM131L, NIFK, FBXO7, FBXO38, ATCAY, PNOC, NTNG1, CR1, HNRNPH2, ATOX1, LRP4, PCGF1, NPTX2, DAAM1, PIGZ, ZFAND6, FHOD3, KIFC1, AIG1,
KIAA0040, PCID2, TRAPPC2, GDA, ZNF202, OXNAD1, LRRTM4, DES, ENSG00000255872, CENPE, MAP2K6, TFB1M, RPTOR, VPS53, ENOX2, MMP24, PDZRN3, SRP54, LINC02210-CRHR1, KCNJ3, RASL10B, AFF2, PRMT7, MYH6, ELMO3,
CLVS2, AGAP5, SLC30A9, MT1G, CERS1, RIN2, TMCC3, USP37, CELSR1, ENSG00000248235, CCDC184, SLC9A8, ACAD9, TTYH2, ITGA2B, AOPEP, DIXDC1, PNPLA3, SPPL2A, MROH7-TTC4, MOG, TMEM278, IGF2BP3, MARCHF1, NOD1,
AGAP2, ATP6V0C, ENSG00000248751, EDA, LETMD1, HES5, ZNF512, IFI16, SHC3, ASPNAT, PIK3CG, SPTSSB, ALPP, DTD2, ENOX1, LPCAT2, DISP3, GPR88, SEMA4D, BCKDK, TPPP, FBXL17, GLRB, APOO, SYT11,
CAMK1D, SMYD4, ASXL2, PCDH7, TERF1, TAOK3, EEF1A2, GLB1, PRICKLE4, ENGASE, CSE1L, FBXO16, EVI5, MRPL2, ZNF17, PHF8, RAB6B, SORT1, LMOD2, QSOX2, EIF5AL1, ENSG00000288698, L3MBTL2, NIF3L1, BLM,
ZBTB22, ST8SIA5, FAM20B, DAP, BRI3BP, NSMAF, AKAP13, CD40, FBLN5, DDX10, NUDT18, NABP1, MYCN, TRMT5, CAMK2G, WBP4, TRAF6, TMX2-CTNND1, TNS4, SLCO3A1, GTF2H3, FMN2, ATP6V0A1, SAAL1, CHL1,
TCTN2, ST6GALNAC3, NDUFS5, FOXO3B, ADM, RBM18, KIF21B, PCDHGB7, OPCML, ERCC8, MYO10, DEPTOR, ENSG00000288640, PRKRIP1, PDCD6-AHRR, SLC9B2, LYNX1, MALT1, TRIM33, OVCH1, SLC25A32, GBP4, KIF7, UAP1, CPLX2,
EFEMP1, ZFYVE21, KIF15, NFYC, TMEM121, NCDN, FAM187A, FSTL4, TMEM115, PAIP2B, GPR153, ATG7, TSPAN5, CDC42BPA, MAGI2, GSDME, CREB1, EPC2, EAPP, PVR, WDR55, SETBP1, PCDHGB2, SCFD1, UPP1,
MAP3K20, F8, SLC26A11, TRIB2, RNASEH2B, ZBTB46, PARD3, CCDC112, GATB, EPS15, S100A2, KAT2B, NPAS2, HECW2, INS-IGF2, NDUFA10, DIPK1B, C6orf132, CLP1, CNDP2, TRIT1, GC, ANKRD36, DLGAP4, ADPGK,
ARSD, ENSG00000289747, EVC, PRRG4, TRAPPC12, CD109, NBAS, IL13RA1, PCDHGA9, PCDHAC1, SLC6A6, CD24, DPH2, GALNT11, TCTA, SFRP2, RAB2B, RAB3C, TXLNG, NFKB1, PROM1, ENSG00000285000, PCDHGC5, ATXN7L1, RBM27-POU4F3,
IPO11, TSLIG2, RMI1, B4GALT4, DCUN1D3, ATP6V1G2-DDX39B, ARHGAP31, GOPC, FAM237A, PCDHA3, SLC30A8, TMEM41B, GPR25, IPO13, ERG, TRIM23, WDR47, LYPD6, PAAF1, FBH1, DHX57, PGM5, DLST, IFIT2, SPOUT1,
ASXL1, CBLC, PRKAG2, PNMA6F, C1QTNF5, PPP1R3C, DMXL2, TMEM65, N4BP2, ZNF776, IPCEF1, PCDHA1, ITCH, EPDR1, TYSND1, KNG1, CDKN3, ENSG00000261147, ENSG00000285837, OSBPL8, NR4A2, CCDC97, CSMD3, SPHKAP, WSCD2,
TDRD5, EPHA4, KDM1A, ADO, PIEZO2, MTRR, TMEM237, UBE2J2, PIH1D1, TMOD3, CTNNAL1, CTSD, TAF8, PLEKHM3, FERRY3, RNF34, TMEM134, NUDCD3, EPHA10, CCNJ, OAZ2, RFWD3, ALKBH6, ENSG00000289720, PLEKHA7,
SBF2, APEX2, SLF1, PDE3A, ATP2C2, PPP6R2, COQ6, UQCRC1, H2AC20, PHC2, NIPAL2, PDCD6, GSAP, REEP5, RTN2, TRAPPC2L, FYB1, FOXA1, GORASP1, KDELR1, KCNMA1, SYN3, DGKG, TCEAL4, SDC3,
RPL7L1, MANBA, LAMTOR3, TCAIM, CENPF, KCNJ9, SMC1A, TRAK2, SOX11, PNMA2, NIBAN1, NAALADL2, MRM1, SLC7A14, BCL2L2-PABPN1, SMIM14, TM2D3, GRAMD2B, VPS8, SPAG1, MAPDA, RUNDC3B, GET1, SLC1A3, SULT2B1,
KCNK9, CHST1, SLC2A11, GAS7, ADAMTS19, STK11IP, DIP2B, DHRS7, TBCD, KCNH8, ADAM28, PI4KA, ZPR1, STRADA, TBX1, PDE7B, RBM4B, PTPRB, IL11RA, CASTOR2, TIPE1, TTLL5, OSCP1, ACYP2, EBF3,
ALDH3A2, CEP170, MESP1, ZNF382, NR2E1, PCDHGA8, OAZ1, TTYH1, IL1RAP, PIK3CB, CNKSR2, ZNF140, TAF6, GLDN, FCHO1, SLC45A1, ART3, MGME1, KLHL25, PCDHGA10, CYP2S1, SLC7A11, SNX14, MICU3, KCTD20,
MLH1, NPPC, CRYM, DHRS4, UBAP2, EMP3, MACROD2, PCDHAC2, NUP93, TLCD4, RINT1, THSD4, PPM1K, LY6K, SKIL, RBM43, ENSG00000258461, MRPL30, SHB, THBD, ECHDC1, PDIA4, XIAP, ZBTB16, CERS5,
TMEM38A, PEPD, TCF7L2, MCTS1, FXYD7, GUSB, TBC1D30, ANKRD46, LENG8, GASK1B, SIRPA, EEF2KMT, ENSG00000273259, ABCG1, WRN, CKLF, AEBP1, IGSF21, CLASP2, PCDHB3, ENSG00000289685, TMEM273, SOD2, FBXO46, STUM,
SPRYD7, SYT14, RNF144A, NIT2, SPPL3, RB1CC1, FRMD3, MYO7A, ADGRL2, CEBPG, AC132217.2, GBE1, GPR155, UGT1A4, SNAI2, ATRIP, MRPS16, RIT1, DNER, SUCLG2, RAB3GAP1, NUP88, ERICH3, CHRNB2, SYNPO2L,
WDR31, RAB9B, LAPTM5, NOS1AP, SMARCA2, CRTC1, SNCA, MTREX, WNT7A, ENSG00000272617, UBXN10, NAA50, GPBP1, UTP18, ZFYVE9, NDUFAF3, BICRAL, TBK1, PTCHD1, SP5, NADK2, DNAJC27, CLK3, YPEL5, MPDZ,
ZBTB4, CXXC5, HSF2, RER1, ENSG00000257767, TSC1, ENSG00000197991, VAMP4, RAB39B, ZNF652, HMGCS2, HSF1, FBLN1, TASOR, MRFAP1L1, SKA3, TRPM2, MYPOP, PCNT, TLNRD1, USP20, SLC44A5, ARHGEF25, THADA, CNTNAP4,
CCDC88A, COPA, DNM1, FBLL1, TUBG1, OSBPL11, ENSG00000249209, ARGLU1, AP5S1, SYF2, GRAMD1A, ALMS1, SNTA1, TM9SF2, DCLRE1B, GALNT15, ITPR2, RTEL1-TNFRSF6B, RADX, ADAMTS1, HDHD3, SLC27A2, FKBP1B, PCDHA6, ENSG00000131152,
TFAM, SGTB, NT5E, EPHX3, MRFAP1, ATP1B1, HNRNPUL2-BSCL2, PGPEP1, DOC2B, NECAB1, ATP8B3, CSTF2T, USP8, RBBP4, DPY19L4, RET, HMGB1, IFTAP, CASP3, PRKCB, CPNE2, MLLT6, EDNRA, LTA4H, LZTS1,
SFXN2, CRB2, DNAJC14, NRN1, DAAM2, VDR, UBXN4, EXOC2, TASP1, SSR2, MRPS31, RPS6KA6, TMEFF1, ENSG00000290149, HARS1, CMTR1, ENSG00000271741, RTN4IP1, EEF1AKMT3, SHC2, PLD1, GPRC5B, KLHDC2, NAA38, HACE1,
TYRP1, NOL10, ENSG00000261732, MLXIPL, SYNJ2, COMMD3-BMI1, GPC6, PPA1, AKT2, DIRAS1, ANKRD26, ZNF763, CYP2J2, ENSG00000290146, BTAF1, ZNF580, SYT10, GDPD5, INTS3, CHRNA10, ULK1, UNC79, NDUFB5, PREX2, SLC25A15,
MPLKIP, TC2N, SFMBT2, AKAP6, RTP5, OLFM1, SULF1, SERPING1, PROKR2, KLHL32, TCF15, HNRNPD, TOMM34, ENSG00000290230, MRPL40, ENSG00000289027, CDK19, TLR7, FBXO17, ANAPC16, VPS33A, NR2C1, TTC4, VDAC2, GNPDA1,
DCAF13, ENSG00000256349, KLF6, GABBR2, METTL6, IKBKE, MGAT5B, ZNF608, GRM4, NUP107, ARHGDIG, B3GALNT2, ZNF2, SIAH2, TRAFD1, DGKE, SSR3, RFX3, SHH, ERCC6, GLI3, LRRC40, STARD13, DHRS2, P4HA1,
SPDEF, PRRG1, LRRTM2, NTHL1, GOLGA6L9, SLC25A23, MMAB, ARID4B, INSIG2, EPB41L3, ZNF445, DDX1, NUDT12, L3MBTL4, STMND1, TIPE2, ST8SIA3, MSH5-SAPCD1, THRB, SLC15A3, HMCN1, PIK3R4, PYURF, MAGEE2, NCEH1,
PORCN, CHSY3, UCHL5, VAMP2, ZNF398, BCAS4, UBAC1, RAB31, ADGRA3, SLC60A1, BPNT2, CCDC177, PRORP, NGLY1, RAB37, MEIS2, PPM1L, AKAP5, RAPGEFL1, RAB8A, KCNQ2, ARPC1A, MSLN, ST8SIA4, JAK1,
B2M, ASAP2, FAM185A, INHBB, MCCC1, RGS9BP, TTK, CDH10, TRERF1, ZSCAN22, PALM, ANGEL1, UNC5D, ZSCAN26, SNX2, C5orf34, PCDHGA3, FBXL16, FOXD2, SUSD1, THBS3, UBE2F, RRM1, APOA1, ABCB6,
HPS6, BORCS8-MEF2B, COL12A1, MAFB, FAF1, EME2, MAST4, R3HCC1L, ZCCHC17, ZNF891, ATP7A, NOL3, FBLIM1, ARPC1B, HEATR5B, STOML2, GSX1, PCK1, FBXO44, ASTE1, KAT14, NCKAP1, ARAP2, MSS51, LEPR,
CMTR2, SNURF, CCT2, RNF167, STRBP, ISCA1, SPSB1, FANCB, ASIC3, TTC13, PIKFYVE, MAP7, ENSG00000289700, PRIMA1, LFNG, AOX1, SRP72, PSMC2, MAP3K7CL, ZNF770, TBL2, CABP1, GTPBP3, POF1B, PSD,
SMIM48, CAB39L, SLC46A2, RTN1, TP53BP1, CRELD1, SERPINA3, ZDBF2, CAPZB, HHATL, STK16, NTSR2, FANCE, ERCC1, PPP1R14B, MTOR, P3H4, CDK11A, NAXE, NDUFV1, YDJC, NT5C2, NR2F1, ANKRD30B, HTRA1,
MLLT3, SNX29, LTAP1, FBXO42, LCLAT1, TIGD7, LOC122455342, DDX20, SPICE1, HNF4A, MED18, CSTB, SERP1, KBTBD11-OT1, MBIP, STAM2, TPRG1L, CAMK2D, ACVR2A, ABCC4, CBLB, PNPT1, AP5Z1, TDRD7, EIF2B1,
ITM2A, MTF2, TWSG1, ETV6, NR1H2, SLC43A2, UEVLD, KNSTRN, ANPEP, MYL9, CNTFR, MFGE8, OLFM2, PSME4, CBX3, BRAP, MYOM1, LAMA2, PHYHIPL, RIMBP2, SLFN5, CDHR1, TMEM256-PLSCR3, GPRIN3, ANKRD29,
GALNT18, UBTD2, ACO1, ENSG00000285064, ENSG00000284461, SHROOM4, ZNF697, KCNQ5, IER5, SFRP1, VWA5B2, ADAMTSL5, NRAP, TOP3A, SCUBE1, CHRM3, B3GALT5, TXNDC17, WASL, MGAT3, SCN3B, OPA1, DDX3Y, MTMR12, LIMA1,
ALDH1B1, PDE1B, RAD51, CPB1, SLC16A9, PRSS1, ENSG00000267303, TMOD2, SLIT3, ZNF407, SFN, PDZD2, CHST2, SF3B4, SLC6A7, PGAP2, TRAPPC11, LIN7A, LSS, MRS2, RMND5B, DCAF6, SLC25A11, JMJD4, CFAP54,
VSTM2A, DYNC2H1, RXRG, ENSG00000198211, C2orf68, SSTR2, PRSS2, RBBP7, ZNF703, SELENOM, POU3F3, RHOQ, ROBO2, RAD17, DDR2, GRHL1, TMEM80, RRN3, PANX2, INTS9, PHB2, UBL7, GABRB3, TAPT1, CCP110,
TMEM59L, GABRB2, TTLL7, PCDHB4, KCNE3, SIRPB2, STX1B, SLC35B3, HERPUD2, CYBB, DRP2, ENSG00000288699, DCC, BCAS3, BBS1, TBC1D32, THUMPD3, ETS1, ABHD4, LRP11, NCAN, JOSD2, SCRN1, GYS1, CDK5RAP3,
VPS16, TRIM27, XPO5, WNT6, CAMK2N1, FZD4, RALGPS1, NAT9, ENSG00000286239, CTPS1, TBC1D14, USP30, ENSG00000289701, CHKA, PLD5P1, TPM4, PON2, INTS11, LOC128092250, QTMAN, UBA3, GPR37, PCDHGA4, DNAJC28, ZNF304,
TBC1D8B, SNAP23, ATRN, MARCKS, ALYREF, FBXO33, EHD2, ZC3H11B, TMEM179, PRELID3B, TOM1L2, RPUSD2, ERBIN, USP45, ZFC3H1, SLC25A25, GDF11, APOB, TNC, TM2D2, SCN1A, TACSTD2, OSTM1, ADAM22, RIN1,
PCSK9, RAE1, UBL4A, TAGLN3, ST7L, SUOX, SLC26A2, TMEM223, ZNF10, SUN1, LMF1, ACAT1, TBX3, PRUNE2, STXBP5L, HSD11B2, SEC24D, FBXO6, MSANTD3-TMEFF1, AGGF1, TBC1D2B, PSEN2, CACNA2D2, COL5A1, TMED7-TICAM2,
REEP3, SLC43A1, FAH, ZNF639, UBALD1, RFC1, DNAAF9, LRRC61, IGF1, DDX51, UBE2G1, RIOK3, GPR173, TBCEL, TIMM13, MAP3K8, DLX5, VTCN1, DBI, KDM3B, NFIL3, ABCB7, ZNF444, SOCS5, PPFIA4,
CKMT2, MAP2K4, CDC7, NEK7, CDC73, KLHL4, KDELR3, ENSG00000255432, USP13, PRKACB, ENSG00000285991, CDK5R2, GUCY1A1, MAOB, OPRM1, PTPRN, TTC32, LRRC3, SLC35G2, PPP1R3D, SH2D3C, TPGS1, ACLY, KIDINS220, DMWD,
CEBPZ, CAND2, ENSG00000288710, CLPP, C4orf46, RAPGEF3, MYBL1, CRTC3, ARK2C, NDOR1, IDI1, PTPMT1, NUS1, PPFIA1, CCNC, MFSD6, IFNLR1, RTKN, H2AC17, SNX24, DENND4C, COBLL1, SCD5, SLC16A12, PRUNE1,
CPNE6, NCKAP5, VASH2, GPT2, PFKFB4, ENSG00000255439, BMP2, CPAP, BRWD1, ABCC8, CSPG5, SERTAD3, IGSF9B, ZMYND11, INPP5K, SP2, TRAF5, ENSG00000173867, RFTN2, NUP133, EIF2AK1, TMX4, DPM2, ZNF605, STX8,
ENSG00000273217, PEX5L, ACP1, DPM3, STK32B, EIF4E2, CDKAL1, MDFI, MEGF8, ENSG00000258653, ZBTB9, ZSCAN18, NDFIP1, GPR160, IL34, LIX1L, GPC5, GABRA4, ANKRD44, SLC38A11, RAB9A, DUOX1, GPR6, MRPS26, SCYL2,
STOX1, CCNB2, SDHB, CA9, H4C11, SHPK, CCDC167, UNK, CCHCR1, BZW2, MEF2A, VPS26A, LMBRD2, ENSG00000264324, CHMP4C, EIF2S3B, EIF1AY, PPP1R12A, PTPDC1, RGS16, STX3, ENSG00000258728, SEPT5-GP1BB, KLK10, FREM2,
KLK2, RILPL2, ZSWIM6, SERINC1, CBR3, NQO1, ENSG00000285932, PGGT1B, ME2, SLAIN1, RAB32, ARHGAP11B, EARS2, SLC2A10, PTPRC, ABCA1, ACTL6B, PNMA1, ISL1, KRIT1, FAM43A, ALPL, MOCS1, ESCO1, ERO1A,
SV2A, COL17A1, ARMCX1, ATM, CYRIA, HS2ST1, ZNF530, ENSG00000284820, NPTXR, DTX4, MATN2, AFG2B, IGDCC4, STRN, DBNDD2, DNAJB9, TRIM36, CCDC25, PCYT2, DRC11, DCAF4L2, CYP2U1, SAR1A, SYT17, PCDHB11,
FAM135B, ITGA1, ASF1B, CYLD, ZC3H11A, MEFV, PARG, CSMD1, TIRAP, SLC45A3, SLC34A1, SYT16, BUD13, THRAP3, RGL1, SELENOP, KRTAP5-1, ARLN, TRAPPC10, NANS, TMEM205, TRMT2A, PLXNA4, SCG3, GALNT16,
MMP1, ZNF780A, TTC1, GPR137C, HTR2A, COG1, FBXW4, GFRA2, NOMO1, PHF20, LAMTOR2, NRAS, UCKL1, SUV39H2, FAM229B, CAP2, ACER3, PRRT1, RANBP6, PPP2R2C, DHRS7B, LRRC73, TAF1B, AGL, PCDH1,
HNRNPL, TMEM106B, PCDHGB3, EFNB3, NRF1, AMDHD1, POMGNT1, CHST14, CHRM2, CPNE7, BORCS5, KLK4, A4GALT, CXXC4, BOP1, CTRC, PHKA2, ENSG00000284341, HDAC2, SRRM3, SOX6, OBSL1, PER3, PTGR3, RGPD3,
DMAP1, SRPX, ISCU, TTC9B, IKZF4, SLITRK2, ENSG00000250349, PRRG2, LAP3, LLGL2, KLF8, FKBPL, PATJ, SAP30L, EIF2S1, TNKS, NHP2, GABRG1, NYAP2, PNPLA7, EHF, YWHAZ, CTTNBP2NL, PTPN5, RPS6KL1,
EGFL7, ATXN2, DNAI4, MAPT, TJP1, MBLAC2, HNRNPA1L3, RCAN1, KCNA1, SEC31A, CLMP, NALCN, ITIH5, TRIM66, ZNF426, BAZ2B, TMEM52, TXNDC9, EPB41L4B, SLC31A2, CYP46A1, PPP1R12B, SRGAP3, ZNF449, ENSG00000285953,
LRP1B, GMCL1, SLC6A1, SPOPL, ATP2B2, ITPK1, GPATCH11, UTY, NDUFA9, ENSG00000284626, CTNND2, ADRB2, ATRAID, TMEM178A, CABYR, ZNF558, OSBPL9, RBFOX1, RTL8B, NFYB, ENPP1, ATP1A2, CCNB1IP1, FAXDC2, MOCS2,
CTC1, LDAH, TRPC1, RPS6KB2, STK24, COMTD1, VAV3, WNT3, LIPT1, LOC128092246, STYXL1, HDGFL3, ACKR3, PTEN, TXNDC11, ARPC5, LRCH2, ENTREP2, PDE4DIP, FKBP9, CRIPT, LMNB1, DUSP22, LYPD3, GGPS1,
IP6K3, CPQ, MLH3, MAGEF1, HPCAL1, RFC5, TMEM9B, H2AC15, NAPEPLD, STOML1, RASD2, SEPTIN7, LBP, PPP1CC, SLC51A, RHOBTB1, PCDHGA6, MICALL1, RPS25, FAM174A, FN3K, MAG, MAP6D1, ACTN2, GEMIN7,
ZNF180, LRRN3, TULP4, CD163, TFF1, ISLR, ORC3, SPINT1, CHMP1B, MIPEP, EYA4, FSTL5, ENSG00000268173, SYT1, EFL1, HARBI1, TCAP, DUS2, BBS10, KCNK12, CCNYL1, DCUN1D4, LYRM9, FA2H, GNB5,
WRAP53, GAD1, MED7, SLC8A1, WDR18, CCDC28A, ZDHHC6, CHST12, IFNAR2-IL10RB, SPC24, CEP20, PCDHGA5, NIPA1, SLC39A12, ANKS1B, ULK2, OPALIN, KLHL27, GAD2, SNX7, ITGA2, ANK1, TIGD3, PRSS12, PMF1,
CUX2, G0S2, NELL1, METRNL, GPR34, ALPK3, RASAL1, SFMBT1, JAKMIP2, MAP3K2, FCHSD2, NOP9, C19orf25, GPRASP2, WHRN, UXS1, TGFB1I1, RFFL, ISCA2, APBB1, NMNAT2, H3-7, ENSG00000241489, TRUB1, FOXG1,
DZIP3, PGP, DOK6, PLXNB3, PRR15, ENSG00000288258, NDNF, RBM28, H2AC7, NEXN, NAPA, HIVEP1, LRRC8D, MFSD2A, CISD1, KCNB2, CTBP1, ING3, DDX19B, SEMA3B, ZZEF1, ROBO1, KCNK6, WDFY3, ZG16B,
RCC1L, ARHGEF15, SLC25A26, PRXL2A, WNT2B, ARHGEF9, BRD3, ALDOC

Targets supported by HITS-CLIP, Luciferase Reporter Assay, PAR-CLIP (3):
- PURA (purine rich element binding protein A)
- RECK (reversion inducing cysteine rich protein with kazal motifs)
- SMURF1 (SMAD specific E3 ubiquitin protein ligase 1)

Targets supported by HITS-CLIP, Luciferase Reporter Assay, PAR-CLIP, qCLASH (1):
BCL2

Targets supported by HITS-CLIP, PAR-CLIP (3409):
ATP1A3 DYNC1H1 MYT1L SMAD3 HPS5 ELK4 SMARCAD1 RPS6KA5 HNRNPK LRFN3 MAPK3 SHANK3 ATXN7L3B KHSRP ARID1A FNBP1L YIPF6 STK38 UBA1 EP400 YKT6 SLC38A1 SGSM2 TMED3 UXT
AGAP1 STX16 ADCY3 BMS1 FAM53B DDOST SYNCRIP AGPAT3 POP1 ZNF263 TNFSF9 ZC3H10 SLC66A2 SLC9A6 TVP23B MARCHF7 B4GALT5 PLXNA1 IGFBP6 PLEKHA5 UMPS UBR1 MINDY1 TRIM35 MARS1
SUZ12 LASP1 DSP NAV1 MYH14 PAN2 RSBN1 CAMSAP1 FHIP2B NOMO2 MYLIP ZBTB11 CDKN2AIP USP24 LMTK2 CAMKK1 UNC119B AHNAK ASB8 SND1 ITGA7 C1orf226 SLC45A4 GOLGA3 ZDHHC21
SCP2 SNRPC E2F1 NFE2L2 CDCA2 MTSS1 RFX7 FBRS LETM1 TCF12 PDCD6IP PRR15L HSPE1 LGALS3BP CHAC1 ADRB1 PIP5K1B SHMT2 ATL2 SYNGR2 SLC71A1 MROH1 WBP1 SPEN EMG1
PKN1 SBDS PIM3 YAP1 LRP12 TMEM43 DYRK1A PLXND1 ASH1L PPAN-P2RY11 MBD6 LARGE2 RPS6KC1 ATP6V1E1 LRBA TK1 SPRTN SLC9A7 ASS1 ACBD3 DNMT1 ERRFI1 SRSF1 FOSB RYBP
CDADC1 IRF2BP2 PIK3R5 SP4 USP16 NADK ATP6V1C1 PTK7 XRCC6 DST RNGTT SRGAP1 NDUFB7 PHLPP2 H2BC13 PTPN4 EDC3 MXD4 IRF2BPL PPP1R9B EIF4G2 RNF19A LAMA5 COTL1 JUP
BMF NOP56 FKBP1A MEN1 COASY PNPLA2 GFUS UBXN6 ZBTB39 DENND2D SLC9A1 PTPA GFM2 CASK ODAD3 ASB7 AADAT GLS PPP6C FBXL15 DYRK1B ABHD14B SPRYD3 MEGF9 ARHGDIA
AK3 YTHDC2 MLLT1 PPP1R14C DUS1L MED11 CDK13 SETX PPP6R1 TMEM14A DKK1 HEATR6 NRBP1 SLC35A2 CCDC88C CPEB4 CFAP45 LPCAT4 KIF2A FASN MAPKAPK5 TRMT10C ZKSCAN1 KCNK5 LSR
SLC16A2 ZYX AMMECR1L ZNF436 ZFYVE16 DEF8 INCENP SLC29A1 MED15 TSPAN3 VARS1 SH3TC1 KATNAL1 NCLN ADSS2 C3 MDC1 MORF4L2 VPS13D FKBP8 UTP15 PDPR ASNS PYGO2 TENT4A
BABAM2 PTCD3 NHS PCF11 SLC16A3 SYMPK JKAMP NSD3 ALDH1A3 TMED10 BBX STXBP3 DENND1B ABCE1 IER3IP1 MIDN DYNC2I1 TXLNA NECTIN3 AP3M1 PPAT FLNC BRAF GEMIN5 LRP8
RHOB TACC1 GLOD4 MYO5B RBM3 DDAH2 CYFIP1 NMT1 GTF3C2 USP14 ENSG00000282988 RPS5 PPIB CMPK2 DIP2C CCNE2 RNF19B COPB2 TSPAN4 CDC42BPG ARFIP2 VKORC1 TP53INP2 KIF26A GPAA1
SCAP PRKAG1 PREX1 LBR TGFBRAP1 DLG5 DDX41 SP3 BACH1 UBQLN4 KMT2D SLC25A5 NIPA2 UBXN1 DNAJC18 CSRNP1 OXSM TANC2 IPPK PEX12 XYLT1 SCAI PSEN1 MAF1 NPLOC4
PRKAA1 HSPA4 ABTB2 RCAN3 HSPB6 PERP MATCAP1 HERC2 NRDE2 CEP76 NIPBL PLRG1 ZFP91 MCM3AP FBXO10 MEAF6 DMPK SPTAN1 FBN1 SLITRK1 GBA1 ATP11A BDP1 EZR MPHOSPH8
LARP1B CENPI DSEL PAK2 PTGFRN ZDHHC18 SNX9 SPTBN2 AP1M1 PGRMC2 MON2 QRSL1 MCMBP PGM2L1 DHDDS ATAT1 WTIP ZNF516 QKI TOR1AIP1 MSL2 PLCB3 LRRC58 SF1 SEC14L1
STK39 SECISBP2L NFE2L3 HSPA1B BAG1 LY6E ARID2 HSPE1-MOB4 CFAP68 AMH SFXN3 GLIS3 RBM14 UBR4 GDPGP1 COPE MDN1 EIF3B HELB MT1E DCBLD2 YTHDF1 SYPL1 TMEM219 DPP3
KDM5C DGCR2 THRA CLCN3 ORMDL3 CDC50A FUBP1 CPNE1 MBNL2 UFL1 CHSY1 PIK3R2 PTPN18 ENO1 WDR45B USP2 DVL3 WDR6 PTPN1 POLR2B SLC6A8 GCN1 HNRNPLL SMG9 KTN1
ZMYM2 SEMA7A APPL2 LMAN1 POLRMT PGRMC1 ZDHHC23 FNBP1 HERC1 MYO18A RPAP1 TMEM9 ARRDC3 ABCF1 PTPN12 EPC1 ANKRD50 MAP4K3 GTSE1 PABPN1 ISOC1 BCAT2 FIZ1 KYAT1 FGFR4
POLR3A VTA1 KATNBL1 SEMA6C CAPN2 EIF3CL METAP2 BSN RRP12 KDSR MAP3K5 TRIQK PLPBP NFKB2 WASHC5 PRAG1 ANKFY1 STXBP5 POLR3K LPIN1 ZNF106 ARF1 GUCD1 VGF PTGIS
SLC2A3 SERINC5 HR EDEM3 EZH1 TBC1D9B PRRC1 SOCS7 NUP98 CALM2 USP46 SLC38A4 MYH10 DNAJA2 PHKA1 ELAC2 EIF4G3 ZBTB43 PBX1 ARV1 SYNE2 BAHD1 TAOK2 IRF9 WDR5
TEX264 POLR3D EXD2 GPATCH8 FST BCORL1 TNFRSF1A INO80D B3GNT2 AATF MAP4K4 FARP1 ARMC5 ARK2N ZNF646 MAPRE2 PNPLA6 KIF1C PUM1 ZNF618 NAA80 ZNF207 TACC2 VCPIP1 BAIAP2
NXN HOXA3 ZNF410 CENPT EIF3F AP1G2 MPP2 ARHGEF18 PRR12 DCAF1 NSUN5 PCBP1 PLEKHF2 GAPVD1 PCNP UNC13A SETD3 DDI2 PI4KB BRD1 MTCH1 LPCAT1 UFM1 SH3RF1 USF1
UBE2C TOB1 SUCO TMED2 SOAT1 HDLBP LYPLA2 DHX36 FAM120C CDC42SE2 CSNK1A1 EI24 MSH6 SLC35D1 SESTD1 ARID5B COG5 FAM168B IQSEC1 HSD17B12 SPATS2 YWHAG SMAD5 IGSF8 DNMT3B
GPRC5A S100A4 DISP1 GET3 DECR1 SATB2 ZNF777 ARHGAP32 EFHD2 GART RBM10 LZTS2 GTPBP10 POMP XKR6 AKAP10 NIT1 FKBP5 FRMD8 EDRF1 ATG2A KCNN3 PEDS1-UBE2V1 PGAP6 GPN2
SYAP1 HOXC8 RAB23 INPP5J MNT P3H2 ADORA2B URGCP PSMD6 SPNS1 UBE2D1 HGF MTMR14 NAA25 XKR8 EMC6 CALM1 SLC66A1 CEP350 HSDL1 CD320 RAB14 SLC25A44 HBP1 MPRIP
IRS2 VAMP3 ATP5MC3 ING2 SYT4 GLYCTK SDAD1 ACTR6 MRRF MYB DAB2IP CDC42 NSMCE3 SCMH1 LOC128125822 CACNB2 MAIP1 PTPRK RBM5 DUSP16 DNASE1L1 NR4A1 RBM27 CDAN1 NCBP2AS2
PEX16 PER2 FLOT2 PHRF1 ZNF134 SLC71A2 HEATR1 LANCL1 MAN1A2 XPNPEP3 NUSAP1 BTBD7 EXT1 EIF4A3 FKBP4 H2AZ2 TUBB SPTY2D1 ARHGAP12 C1GALT1 DDX54 ARL5B CDK5RAP1 PEAK1 PANK1
GLIS2 SEC22B ZFHX3 SLC22A23 ZNF629 RBM47 FYRD1 PTGS2 MAN2A2 DHH NF2 HAS2 KDM2B AXIN1 COX15 CACNB1 CHD2 SOWAHC GDI1 B4GALT3 RBM42 PPP1R12C SLC10A3 TSPAN1 ANKRD13D
TSN NUDT3 NCBP3 TBC1D16 FLVCR1 LYST BLTP1 RTRAF ABCA3 DGKA PXDN TBCCD1 NSMF CCT7 ZNF281 HNRNPH3 ZCCHC14 RPL4 PLEKHA1 NARF PPP1R11 GFM1 SRRM2 ATF7IP SOX5
SCYL3 LATS2 SLC25A1 NPC1 SREBF2 NUMB PHIP TNPO2 VTI1B NPRL3 LMBR1 RPS27A RASIP1 TIMM22 RHBDF2 ZNF282 BMP2K RAB35 PLEKHO2 XPO7 IAH1 ASGR1 RBMS2 PDK4 ST6GALNAC4
CD276 TBL1X RNF20 CXCL5 UBXN2B NDUFS8 TAF4 HSPBP1 CHD5 RPL36 PYGB POLR3C HID1 SMAP1 DNAL1 PANX1 CACNA2D3 KATNIP RUFY3 WDR33 RAVER1 SF3B2 UBFD1 LAMC1 UGGT1
MRPL13 THEMIS2 PPRC1 GNAL GNG12 PRDX4 MUC1 TNRC6C ZNF408 LEMD3 CDS2 OBI1 XPO4 COL3A1 RAB22A E2F7 WTAP CCDC86 GTF3C6 FGFR3 AXIN2 FAM217B RAB36 CTDP1 KIF14
COX18 OTUD1 GSTCD MRPS15 TRPM7 DDX3X MYADM RNF123 HMOX2 ATOSB PIAS2 UPF2 GPR176 RIMKLA GPCPD1 CHD6 EEF1G DCAKD GPATCH3 KLHL29 PCBP4 TEX2 HDAC3 HGH1 SACK1H
HSPG2 IGHMBP2 MBD3 LRRC8B HOXC10 TMEM259 SINHCAF ABR BAG6 METTL4 MTF1 FERMT2 COPS4 TXNRD1 UAP1L1 FKBP10 ZC3H7B NR1D2 KIFBP GATAD1 CLPX PPP3CA SWSAP1 PPTC7 KIAA0930
ETFA CAST RAB8B TAF5L PAM SELENOF ZDHHC17 TRIM44 YIPF3 TRAF3 PRKRA IDH3B MAGT1 LRRC59 SLC7A5 ZDHHC9 SLTM BAG4 PLEKHH1 RPUSD3 BCAM NUP210 KIAA1549 GPR107 CCNI
GRK2 RNF41 RNF125 ANXA11 PCNX3 CLEC2D GOLGB1 MICAL1 TMX2 NUDT19 NLRX1 FOXP2 RANBP2 NCKAP5L ESYT2 TMED4 SELENBP1 HMGA1 H2BC21 ADAMTS5 DRD4 TSPYL2 CANT1 ATE1 AMIGO1
POPDC1 CEP152 DHCR24 FZD1 ACADVL EMP2 FITM2 SLC20A1 KBTBD4 NUDT5 RBM15B TRIM71 AAMP MRPS10 MIF4GD DDX23 EIF1AD MEF2D NIPSNAP1 PRPF39 XPOT WDR91 ZSWIM3 SGMS2 NAPRT
TANGO6 URB2 LAMB3 FAM3A BRPF3 NFKBIL1 ARPIN RAB28 ZFYVE28 ZNF365 SLC6A11 ST14 REST CARD10 EED R3HDM4 BNC2 PUM2 COL25A1 PTPRF MAPK9 CCDC126 EGFR LRRC57 SUCLG1
H2AC4 ACSS2 MTMR11 WDR3 UVSSA PREP PROSER1 PCMT1 RPS6KA4 ODC1 SLC35B2 MRTFB RBBP5 SNX12 MTA1 PLCB2 RRAGD SRCAP ERN1 DHX15 FH SKIC8 MGRN1 RELCH GOLGA4
EPAS1 OSBPL3 STK40 CYB5D1 IMPDH1 AUTS2 PTK2 CTDSPL CAV1 NDC1 UBE2A ABHD5 BACE2 CDK18 TRAF4 NCAPD2 MYL12A ING5 PHACTR4 IMMT FBXL19 TSKU WSB2 PPP2R5E TFE3
SKIC2 BAZ1B FOXK2 TOR3A TCP11L2 UBE2R2 SMARCC2 AGFG1 MAFG POLR1F NTN1 EFTUD2 IFFO2 BCL2L2 STT3A PODXL NRIP1 ZSCAN31 RERE TNPO3 ACACB CTSB GRPEL2 SIX4 CDKN1A
CCDC117 SPOCK1 IP6K1 PPP1R15A SCAMP2 SAT1 LTBP4 SEMA6A ATP6V1B2 CLOCK CD274 DDX49 ZNF792 ESPL1 MOB3B LRRFIP2 PLPP2 RALGDS MAPK8 ADGRL1 PAG1 PKM RAB3B KANSL2 AURKB
ANKRD27 PLOD1 COL4A3 GAA CAPN1 NOTCH3 USP49 GOT2 MTCL2 GNAS ARL4D PEX6 SDR39U1 HSDL2 MFN2 AP5B1 HSPA4L ATP1B3 STRAP ELF1 BHLHE22 EPRS1 BAZ2A HSPB1 ZBTB7A
RBSN URB1 GET4 ERP29 FUCA1 HEG1 BMP7 OBSCN TMED5 AMD1 CCT5 ERLIN2 SLC25A38 RSRC2 SEMA3C TSC22D1 DGKZ CHMP2B KCNN1 TP53INP1 PXK PRDX3 NETO2 KLHDC10 KIAA1671
GTF2E1 CNOT11 FBXO11 CHCHD3 HNRNPUL2 WWP2 TTYH3 YIPF4 SMO RPRD2 NRXN2 CHPF NAB1 GARS1 HSPA1A IL15 SPTLC1 TTPAL LRRN1 SPIN4 REXO1 PFKL ARPC5L SIN3A DHX9
FLOT1 MTSS2 DUSP8 WDR83OS LRIF1 ACVR2B ATF6 HIP1 NSUN4 PITPNM3 ZNF623 LTBR USPL1 CPT1B WDFY1 ATP13A1 PDXK SRF MKNK2 POGLUT3 GSR SFT2D3 HEXB DLAT ALG9
GGA2 RIF1 ODR4 MCF2L2 KIF21A TAF15 ANKRA2 ZSCAN9 GPAT4 RHOBTB2 COPS7A PHLDB1 RAP1A RRAGC LIMS1 PABIR1 PLTP SIX5 ABCC5 PPIL4 ZNF267 LRRC41 GPANK1 FHIP2A ERLIN1
TRIM32 SPOCK2 AP2A2 TFAP2A FNDC3A ACOX1 TIAM1 IL2RB FBXO41 PSME3IP1 SH3RF3 BRD10 LIFR OTUD3 ANKRD28 STUB1 SETD1A SMG6 SEC24A NAA15 YLPM1 PRPF31 ENDOV WDR24 PWWP2A
GOLGA5 KLF7 SPAG5 INTS2 BCAP31 WASHC4 TPP1 ANKRD40 GSPT2 WHAMM STIM1 EHBP1 TCEAL9 PJA1 ZBTB20 PPP2R1A BICD2 DLC1 FNIP2 LARS1 WDR37 UBXN7 RNF169 CDK8 CALU
FARP2 LDB1 IRF4 NELFB ZBTB40 CACNA1G MAPRE1 MIS18A ARHGEF10 ZNF317 AGO1 NCAPH RYR3 RMDN1 HK1 SLC38A9 RAPH1 MACROH2A1 PAK4 FBXW7 TRMT112 TP53BP2 CRAMP1 ERG28 MED14
SENP3 DDR1 ADCY5 UBE2H DOLPP1 YWHAB TASOR2 EID1 FZD3 FHIP1A FARSA FAM117B ASIC1 CD59 CTNNA1 CCN3 KLHDC8B MFF TK2 LEPROT UBE4A INPP5F REPIN1 PLD2 TBC1D10B
ELAVL1 ZNF775 SMG5 SETD1B EPB41L1 GPBP1L1 DENND4B SIRT4 RUBCN SRRD YWHAQ H1-4 FOXRED2 NAA16 POSTN CUL1 TSTD2 GRIN2D JADE2 RGS2 EGR3 AP3B1 ATF7 CELSR2 KHDC4
PKDCC CHMP1A TICRR SLC39A13 MAP3K7 SRGAP2 PIP5K1C KIFAP3 ATIC NCK1 IFT74 FKBP15 TTC17 SLC30A4 WDR53 CORO7 GOSR1 DHCR7 RNPEP SLC52A2 GATA2 CDK17 RSKR CTNNBL1 PPP4R1
HYCC2 MGAT4A RHBDD3 H2BC3 TAOK1 MAP3K21 ARFGEF3 B3GNT3 ZBTB5 CLIP1 DUSP14 RABGAP1L KLF11 ZC3H12C ALG2 ARHGAP5 ZBTB34 PPP2R1B C6orf62 CCNT1 STK17B SLC39A4 HACL2 BLZF1 COPG2
EEA1 RETREG3 KIF5A ATMIN AKAP11 EIF4G1 TECPR2 VIRMA GNE NUP214 SH3GLB1 DCAF12 PCDHA11 JAG2 EIF5 AHCY TIAM2 BIRC6 CDK6 GCNT4 KIF23 PRKCA SKIDA1 ACTB LUC7L3
COL6A1 RAB6A TMCC1 ZDHHC12 POMK SEPTIN3 ALDH2 FBN2 VPS4A VTI1A RIDA YME1L1 PPP2R5D GOLT1B IRAK4 PPIP5K2 CRY2 MAPK14 PHF23 KPNB1 CMC4 MCM8 IFITM2 ACTN4 PGK1
MYO1C DCUN1D1 RBMS1 ATG13 SIPA1L2 NES DPH7 GOLGA7 PEA15 RNF126 STXBP2 RGS3 GPI SEMA4B CABIN1 TGFBR1 KBTBD6 TRPC4AP TPRA1 BPNT1 EIF5A2 PODXL2 PLEKHB2 ZC3H8 CCDC85B
MARK2 ZNF219 EPN2 NCOA5 UBN1 BCAR1 CHPT1 YWHAH PRTG MCU RREB1 ENSG00000260272 NOSIP CRNKL1 POFUT1 SUMO2 PLA2G6 RNF11 TMEM63B FAT1 CD151 LPL EDIL3 XPR1 EIF3I
MBNL1 CD164 TCTN1 GRINA PRKCSH NACC1 TMEM161B IFT57 RHOA WASF1 DDX52 BAHCC1 USP15 FNBP4 SUPT7L ZDHHC20 TLE1 GLO1 PCDH17 PSMF1 INSR DCUN1D5 CHRNB1 REEP4 SPRY4
PIP4K2C NDUFAF4 GLTP FAF2 BDNF ORMDL1 SLC35F2 EHD3 C11orf24 PDCD1LG2 AP3D1 S1PR3 NGDN AP1G1 VPS72 RBM22 PLAG1 COX6A1 TFAP2C IBTK MTMR4 RGP1 ZSCAN25 SCAMP4 NUDT21
DYNC2I2 FEM1A WDR62 PLEKHA3 AVL9 ZSWIM1 CBX5 DHX16 FMNL2 WLS COL1A1 NBR1 RXRB GALNT2 CCDC142 GBF1 LSM11 SLC35F6 HRK GADD45A NFX1 ZNHIT1 MSI2 H2BC5 ELP1
USP25 DENND1A SCAMP3 TRMT1 E2F4 EBF1 ATF2 CSNK1G2 GID8 ADNP2 MFSD12 PXDC1 TCTN3 REC8 CNNM3 SEMA6B STX6 IL7R GON4L MPZL3 SALL2 ABHD2 UBAP2L IGSF3 LMNA
CHD7 SOCS4 DENND2B RAPGEF2 ALS2CL ENTREP3 RC3H1 CKB MIEF1 ARHGAP29 CNOT8 SNX8 FBXO5 STK33 RASEF HIF1AN LAPTM4A IQSEC2 USP5 TMEM203 BUD23 NFRKB IGF2R MRPS34 MIDEAS

microRNA: hsa-miR-15b-5p
